Organism: Homo sapiens
Source: GenCC gene-disease validity submissions

Genes (1):
- HOXD13 (homeobox D13): strong (autosomal dominant, PanelApp Australia) PMID:32509852 PMID:34777468

Disease: brachydactyly type E1
Identifier: MONDO:0007223
